# Stem cell, Epithelium, Early-onset colorectal cancer

Organism: Homo sapiens
Source: CellMarker 2.0
Tissue: Epithelium
Condition: Early-onset colorectal cancer

Marker genes (1):
- LGR5 (leucine rich repeat containing G protein-coupled receptor 5): experiment (PMID 32217638)

Cell Ontology: CL:0000034
Papers: Organoid cultures of early-onset colorectal cancers reveal distinct and rare genetic profiles. Gut 2020 (PMID 32217638)
